Organism: Homo sapiens
Source: Rat Genome Database disease ontology annotations
Evidence codes: EXP inferred from experiment; IAGP association of genotype and phenotype; ISS sequence or structural similarity

Genes annotated directly (3):
- SLC5A2 (solute carrier family 5 member 2): EXP from CTD PMID:14614622; IAGP from ClinVar; IAGP PMID:12436245; 2 more
- HNRNPF (heterogeneous nuclear ribonucleoprotein F): ISS from MouseDO
- SLC5A1 (solute carrier family 5 member 1): IAGP from ClinVar PMID:25741868

Further genes annotated to more specific terms (3):
SLC16A12, SLC16A12-AS1, SLITRK2

Disease: renal glycosuria
A renal tubular transport disease characterized by decreased renal tubular resorption of glucose from the urine in the absence of hyperglycemia and other signs of tubular dysfunction.
Identifier: DOID:9432
Synonyms: GLYS; GLYS1; renal diabetes; renal glucosuria
Parent terms: is a renal tubular transport disease; is a Glycosuria
Child terms with annotated genes: cataract 47 (2); familial renal glucosuria (2)
